Relations of Homo sapiens RPL13 in curated interaction databases, through Pathway Commons (part 1 of 2)

RPL13 interacts with AAR2 (BioGRID) [PMID 28515276]; AATF (BioGRID) [PMID 31363146, 33961781]; ABT1 (BioGRID) [PMID 33961781]; ACE2 (BioGRID) [PMID 36057605]; ADARB1 (BioGRID) [PMID 33961781]; AFG2A (BioGRID) [PMID 33961781]; AFG2B (BioGRID) [PMID 33961781]; AGO1 (IntAct) [PMID 17932509]; AHSA1 (BioGRID) [PMID 26693507]; AIMP1 (BioGRID) [PMID 22863883]; ANLN (BioGRID) [PMID 31586073]; ANXA7 (IntAct/BioGRID) [PMID 21900206]; ARAF (BioGRID) [PMID 29777862]; ARIH2 (BioGRID) [PMID 31253590]; ARMC5 (BioGRID) [PMID 35687106]; ARPC1B (BioGRID) [PMID 36380368]; ARRB1 (BioGRID) [PMID 33961781]; ATG13 (BioGRID) [PMID 35271311]; AURKB (BioGRID) [PMID 31586073]; BAP1 (BioGRID) [PMID 35446349]; BEND7 (BioGRID) [PMID 33961781]; BIRC3 (BioGRID) [PMID 30948266]; BMI1 (IntAct) [PMID 34316702]; BMP4 (BioGRID) [PMID 27684187]; BMS1 (BioGRID) [PMID 33961781].
RPL13 interacts with BOP1 (BioGRID) [PMID 33961781]; BRCA1 (IntAct) [PMID 16452482]; BRIX1 (IntAct/BioGRID) [PMID 30021884, 33961781]; BTRC (BioGRID) [PMID 36199071]; BUD13 (BioGRID) [PMID 33961781]; C1QBP (IntAct) [PMID 28565870]; C1orf35 (BioGRID) [PMID 33961781]; C7orf50 (BioGRID) [PMID 33961781]; C8orf33 (BioGRID) [PMID 33961781]; CALM1 (BioGRID) [PMID 35271311]; CALM2 (BioGRID) [PMID 35271311]; CALM3 (BioGRID) [PMID 35271311]; CAND1 (IntAct/BioGRID) [PMID 21145461]; CAPRIN1 (BioGRID) [PMID 35271311]; CAPZB (BioGRID) [PMID 35271311]; CBLL1 (IntAct/BioGRID) [PMID 36266428]; CCDC137 (BioGRID) [PMID 33961781]; CCDC140 (BioGRID) [PMID 33961781]; CCNF (BioGRID) [PMID 33729478, 36114006]; CD81 (BioGRID) [PMID 23463506]; CDC14A (BioGRID) [PMID 28675297]; CDC5L (IntAct/BioGRID) [PMID 11101529, 20467437]; CDK12 (BioGRID) [PMID 33961781]; CDK13 (BioGRID) [PMID 33961781]; CDK2 (BioGRID) [PMID 21319273].
RPL13 interacts with CDK7 (BioGRID) [PMID 36042349]; CDK9 (BioGRID) [PMID 26209609]; CDKN2AIP (BioGRID) [PMID 33961781]; CEBPZ (BioGRID) [PMID 33961781]; CENPH (BioGRID) [PMID 33961781]; CENPI (BioGRID) [PMID 33961781]; CENPL (BioGRID) [PMID 33961781]; CENPN (BioGRID) [PMID 33961781]; CENPQ (BioGRID) [PMID 33961781]; CENPU (BioGRID) [PMID 33961781]; CEP250 (BioGRID) [PMID 23443559]; CEP63 (IntAct) [PMID 35709258]; CEP70 (IntAct/BioGRID) [PMID 25416956]; CFTR (IntAct) [PMID 29924966, 36012204]; CHD3 (BioGRID) [PMID 28977666, 33961781]; CHD4 (BioGRID) [PMID 28977666]; CHMP4B (BioGRID) [PMID 31586073]; CHMP4C (BioGRID) [PMID 31586073]; CIT (BioGRID) [PMID 31586073]; CMTR1 (BioGRID) [PMID 30320910]; CNBP (IntAct/BioGRID) [PMID 28514442, 33961781]; COPS5 (IntAct/BioGRID) [PMID 21145461]; CSNK2A1 (IntAct/BioGRID) [PMID 22113938]; CSNK2B (IntAct/BioGRID) [PMID 21900206]; CTBP1 (IntAct) [PMID 31041561].
RPL13 interacts with CTCF (BioGRID) [PMID 33961781, 35271311]; CTNNB1 (BioGRID) [PMID 27684187]; CUL1 (IntAct/BioGRID) [PMID 21145461]; CUL2 (IntAct/BioGRID) [PMID 21145461]; CUL3 (IntAct/BioGRID) [PMID 21145461, 35563538]; CUL4B (IntAct/BioGRID) [PMID 21145461]; CUL7 (BioGRID) [PMID 24711643]; CYLD (BioGRID) [PMID 27591049]; DAP3 (BioGRID) [PMID 33961781]; DARS1 (BioGRID) [PMID 22863883]; DAXX (IntAct/BioGRID) [PMID 21900206]; DCAF1 (BioGRID) [PMID 26186194]; DCC (IntAct/BioGRID) [PMID 20434207]; DDRGK1 (BioGRID) [PMID 32807901]; DDX10 (BioGRID) [PMID 33961781]; DDX18 (BioGRID) [PMID 33961781]; DDX21 (BioGRID) [PMID 33961781, 35271311]; DDX24 (BioGRID) [PMID 33961781, 35864588]; DDX27 (BioGRID) [PMID 33961781]; DDX31 (BioGRID) [PMID 33961781]; DDX50 (BioGRID) [PMID 33961781]; DDX51 (BioGRID) [PMID 33961781]; DDX54 (BioGRID) [PMID 33961781]; DDX55 (BioGRID) [PMID 33961781]; DDX56 (BioGRID) [PMID 33961781].
RPL13 interacts with DDX6 (BioGRID) [PMID 35271311]; DHX30 (BioGRID) [PMID 33961781]; DHX36 (BioGRID) [PMID 33961781]; DHX37 (BioGRID) [PMID 33961781]; DICER1 (BioGRID) [PMID 33961781, 35831314]; DKC1 (BioGRID) [PMID 33961781]; DNAJC1 (BioGRID) [PMID 33957083]; DNAJC2 (BioGRID) [PMID 33957083, 35271311]; DRG1 (BioGRID) [PMID 35271311]; DUSP11 (BioGRID) [PMID 33961781]; DUX4 (IntAct/BioGRID) [PMID 26816005]; DYRK1A (BioGRID) [PMID 30773093]; DYRK2 (IntAct/BioGRID) [PMID 32707033]; EBNA1BP2 (BioGRID) [PMID 26186194, 33961781]; ECT2 (BioGRID) [PMID 31586073]; EEF1E1 (BioGRID) [PMID 22863883]; EFTUD2 (BioGRID) [PMID 28515276]; EIF2S1 (BioGRID) [PMID 22863883]; EIF2S3 (BioGRID) [PMID 35271311]; EIF3B (BioGRID) [PMID 35271311]; EIF3E (IntAct/BioGRID) [PMID 26496610]; EIF4A3 (IntAct/BioGRID) [PMID 23084401]; EIF5 (BioGRID) [PMID 35271311]; EIF6 (BioGRID) [PMID 35831314]; EMC9 (BioGRID) [PMID 35271311].
RPL13 interacts with ENY2 (BioGRID) [PMID 35271311]; EPB41L4B (BioGRID) [PMID 33961781]; EPB41L5 (BioGRID) [PMID 33961781]; ERCC6 (BioGRID) [PMID 31722399]; ESR1 (IntAct/BioGRID) [PMID 21182205]; EXOSC4 (IntAct/BioGRID) [PMID 26496610]; EZH2 (BioGRID) [PMID 36517590]; FAF1 (BioGRID) [PMID 28443643]; FAM111A (BioGRID) [PMID 33961781]; FAM90A1 (IntAct) [PMID 35016035]; FANCD2 (BioGRID) [PMID 31180492]; FAU (IntAct/BioGRID) [PMID 22939629, 25901680, 26344197, 29143818]; FBP1 (BioGRID) [PMID 32041737]; FBXW7 (BioGRID) [PMID 33658012]; FCF1 (BioGRID) [PMID 33961781]; FGF11 (BioGRID) [PMID 28027390]; FGFBP1 (BioGRID) [PMID 33961781]; FN1 (BioGRID) [PMID 19738201]; FOLR1 (BioGRID) [PMID 34185411]; FTSJ3 (BioGRID) [PMID 33961781]; FUS (IntAct) [PMID 27460707]; FZR1 (BioGRID) [PMID 33306668]; G3BP1 (BioGRID) [PMID 35271311]; G3BP2 (BioGRID) [PMID 35271311]; GABARAP (IntAct) [PMID 20562859].
RPL13 interacts with GABARAPL1 (IntAct) [PMID 20562859]; GABARAPL2 (IntAct) [PMID 20562859]; GADD45GIP1 (IntAct/BioGRID) [PMID 26186194, 28514442, 33961781]; GALNT6 (IntAct/BioGRID) [PMID 30021884]; GAN (BioGRID) [PMID 26460568]; GAPDH (IntAct) [PMID 27184079]; GAR1 (BioGRID) [PMID 33961781]; GLE1 (BioGRID) [PMID 33961781]; GLYR1 (BioGRID) [PMID 33961781]; GNL2 (BioGRID) [PMID 33961781]; GNL3 (BioGRID) [PMID 33961781]; GPATCH4 (BioGRID) [PMID 33961781]; GPC1 (BioGRID) [PMID 27576135]; GRB2 (IntAct) [PMID 17474147]; GRIPAP1 (BioGRID) [PMID 35831314]; GRWD1 (BioGRID) [PMID 29991511]; GSK3A (IntAct/BioGRID) [PMID 30824926]; GSK3B (IntAct/BioGRID) [PMID 30824926]; GSPT1 (BioGRID) [PMID 35271311]; GTF3C1 (BioGRID) [PMID 26186194, 33961781]; GTF3C2 (BioGRID) [PMID 26186194, 33961781]; GTF3C3 (BioGRID) [PMID 26186194]; GTPBP10 (BioGRID) [PMID 33961781]; GTPBP4 (BioGRID) [PMID 33961781]; GZF1 (BioGRID) [PMID 33961781].
RPL13 interacts with H1-10 (BioGRID) [PMID 35271311]; H2AC11 (BioGRID) [PMID 33961781]; H2AC13 (BioGRID) [PMID 33961781]; H2AC15 (BioGRID) [PMID 33961781]; H2AC16 (BioGRID) [PMID 33961781]; H2AC17 (BioGRID) [PMID 33961781]; H2AC20 (BioGRID) [PMID 33961781]; H2AC21 (BioGRID) [PMID 33961781]; H3C1 (IntAct/BioGRID) [PMID 29568061]; H3C10 (IntAct/BioGRID) [PMID 29568061]; H3C11 (IntAct/BioGRID) [PMID 29568061]; H3C12 (IntAct/BioGRID) [PMID 29568061]; H3C2 (IntAct/BioGRID) [PMID 29568061]; H3C3 (IntAct/BioGRID) [PMID 29568061]; H3C4 (IntAct/BioGRID) [PMID 29568061]; H3C6 (IntAct/BioGRID) [PMID 29568061]; H3C7 (IntAct/BioGRID) [PMID 29568061]; H3C8 (IntAct/BioGRID) [PMID 29568061]; H4C1 (BioGRID) [PMID 30804502]; H4C11 (BioGRID) [PMID 30804502]; H4C12 (BioGRID) [PMID 30804502]; H4C13 (BioGRID) [PMID 30804502]; H4C14 (BioGRID) [PMID 30804502]; H4C15 (BioGRID) [PMID 30804502]; H4C16 (BioGRID) [PMID 30804502].
RPL13 interacts with H4C2 (BioGRID) [PMID 30804502]; H4C3 (BioGRID) [PMID 30804502]; H4C4 (BioGRID) [PMID 30804502]; H4C5 (BioGRID) [PMID 30804502]; H4C6 (BioGRID) [PMID 30804502]; H4C8 (BioGRID) [PMID 30804502]; H4C9 (BioGRID) [PMID 30804502]; HDAC2 (BioGRID) [PMID 30737378]; HDAC5 (BioGRID) [PMID 21081666]; HDAC6 (BioGRID) [PMID 35676659]; HERC2 (IntAct/BioGRID) [PMID 30021884]; HERC5 (BioGRID) [PMID 33961781]; HEXIM1 (BioGRID) [PMID 29845934]; HJURP (BioGRID) [PMID 33961781]; HMGB1 (IntAct/BioGRID) [PMID 29721183]; HMGB2 (BioGRID) [PMID 35271311]; HNRNPU (IntAct/BioGRID) [PMID 26496610]; HP1BP3 (BioGRID) [PMID 33961781]; HSF1 (BioGRID) [PMID 36339263]; HSPA5 (BioGRID) [PMID 36042349]; HSPA8 (BioGRID) [PMID 32687490]; HTT (IntAct/BioGRID) [PMID 25959826, 32814053]; HUWE1 (BioGRID) [PMID 25147182]; ICAM1 (BioGRID) [PMID 23463506]; IFI16 (BioGRID) [PMID 31665637].
RPL13 interacts with IFIT5 (BioGRID) [PMID 33961781]; IGF2BP3 (BioGRID) [PMID 33961781, 35031058]; IGFBP4 (BioGRID) [PMID 27684187]; IGSF8 (BioGRID) [PMID 23463506]; IKZF1 (BioGRID) [PMID 35583604]; IKZF3 (BioGRID) [PMID 35583604]; ILF3 (BioGRID) [PMID 22939629, 35271311]; ILK (IntAct/BioGRID) [PMID 21900206]; IMP3 (BioGRID) [PMID 33961781]; IMP4 (BioGRID) [PMID 33961781]; INO80B (BioGRID) [PMID 28561026]; IPO5 (IntAct/BioGRID/HPRD) [PMID 9114010, 26186194, 28514442, 33961781, 35271311]; ITFG1 (BioGRID) [PMID 25437307]; ITGA4 (BioGRID) [PMID 22623428]; ITGB3BP (BioGRID) [PMID 33961781]; JUN (IntAct) [PMID 25609649]; KBTBD4 (BioGRID) [PMID 33417871]; KCMF1 (BioGRID) [PMID 29511261]; KCNK3 (IntAct) [PMID 36012204]; KDF1 (BioGRID) [PMID 32239614]; KIF14 (BioGRID) [PMID 31586073]; KIF20A (BioGRID) [PMID 31586073]; KIF23 (BioGRID) [PMID 31586073]; KMT2A (IntAct/BioGRID) [PMID 30021884]; KNOP1 (IntAct/BioGRID) [PMID 28514442, 33961781].
RPL13 interacts with KRI1 (BioGRID) [PMID 33961781]; LARP7 (BioGRID) [PMID 29845934]; LGALS9 (BioGRID) [PMID 31995728]; LIN28A (IntAct) [PMID 34816099]; LLPH (BioGRID) [PMID 33961781]; LRRC59 (BioGRID) [PMID 32788342]; LRRK2 (IntAct) [PMID 24725412, 31046837]; LUC7L (BioGRID) [PMID 33961781]; LYAR (BioGRID) [PMID 33961781]; MAGEB10 (IntAct/BioGRID) [PMID 28514442, 33961781]; MAGEB2 (BioGRID) [PMID 33961781]; MAGOH (IntAct/BioGRID) [PMID 23084401]; MAK16 (BioGRID) [PMID 33961781]; MAP1LC3A (IntAct) [PMID 20562859]; MAP2K3 (IntAct/BioGRID) [PMID 21900206, 27684187]; MAP3K1 (IntAct) [PMID 14743216]; MAP3K14 (IntAct/BioGRID) [PMID 14743216, 31980649]; MAP7D1 (BioGRID) [PMID 33961781]; MAPKAPK5 (IntAct/BioGRID) [PMID 21900206]; MAPT (IntAct) [PMID 26269332, 35063084]; MARS1 (BioGRID) [PMID 22863883]; MATR3 (BioGRID) [PMID 29511296]; MAX (BIND) [PMID 12808131]; MCM2 (BioGRID) [PMID 25963833]; MECP2 (IntAct/BioGRID) [PMID 28514442, 33961781].
RPL13 interacts with MEN1 (BioGRID) [PMID 35850772]; MEPCE (BioGRID) [PMID 29845934]; METAP2 (BioGRID) [PMID 35271311]; METTL14 (IntAct/BioGRID) [PMID 29507755]; METTL3 (IntAct/BioGRID) [PMID 29507755]; MICALL2 (BioGRID) [PMID 36307841]; MOV10 (BioGRID) [PMID 22658674, 33961781, 35831314]; MPHOSPH10 (BioGRID) [PMID 33961781]; MRPL1 (IntAct/BioGRID) [PMID 26186194, 28514442, 33961781]; MRPL10 (BioGRID) [PMID 33961781]; MRPL11 (BioGRID) [PMID 33961781]; MRPL13 (IntAct/BioGRID) [PMID 26186194, 28514442, 33961781]; MRPL15 (BioGRID) [PMID 33961781]; MRPL16 (BioGRID) [PMID 26186194, 33961781]; MRPL17 (IntAct/BioGRID) [PMID 26186194, 28514442, 33961781]; MRPL18 (BioGRID) [PMID 26186194, 33961781]; MRPL20 (BioGRID) [PMID 26186194]; MRPL23 (BioGRID) [PMID 33961781]; MRPL27 (IntAct/BioGRID) [PMID 26186194, 28514442, 33961781]; MRPL28 (IntAct/BioGRID) [PMID 26186194, 28514442, 33961781]; MRPL3 (BioGRID) [PMID 33961781]; MRPL30 (IntAct/BioGRID) [PMID 26186194, 28514442]; MRPL32 (IntAct/BioGRID) [PMID 26186194, 28514442, 33961781]; MRPL34 (IntAct/BioGRID) [PMID 26186194, 28514442]; MRPL38 (IntAct/BioGRID) [PMID 26186194, 28514442, 30021884].
RPL13 interacts with MRPL40 (IntAct/BioGRID) [PMID 26186194, 28514442]; MRPL41 (BioGRID) [PMID 33961781]; MRPL42 (BioGRID) [PMID 26186194]; MRPL45 (BioGRID) [PMID 33961781]; MRPL47 (IntAct/BioGRID) [PMID 26186194, 28514442, 33961781]; MRPL48 (IntAct/BioGRID) [PMID 26186194, 28514442, 33961781]; MRPL50 (BioGRID) [PMID 26186194, 33961781]; MRPL51 (BioGRID) [PMID 33961781]; MRPL52 (BioGRID) [PMID 33961781]; MRPL55 (IntAct/BioGRID) [PMID 26186194, 28514442, 33961781]; MRPL58 (BioGRID) [PMID 26186194]; MRPL9 (BioGRID) [PMID 26186194, 33961781]; MRPS10 (BioGRID) [PMID 33961781]; MRPS14 (BioGRID) [PMID 33961781]; MRPS18A (BioGRID) [PMID 26186194, 33961781]; MRPS18C (BioGRID) [PMID 33961781]; MRPS24 (BioGRID) [PMID 26186194]; MRPS25 (BioGRID) [PMID 33961781]; MRPS26 (BioGRID) [PMID 33961781]; MRPS27 (BioGRID) [PMID 26186194, 33961781]; MRPS30 (BioGRID) [PMID 26186194, 33961781]; MRPS31 (BioGRID) [PMID 33961781]; MRPS33 (BioGRID) [PMID 26186194]; MRPS34 (BioGRID) [PMID 33961781]; MRPS35 (BioGRID) [PMID 33961781].
RPL13 interacts with MRPS5 (BioGRID) [PMID 26186194, 33961781]; MRPS7 (BioGRID) [PMID 33961781]; MRPS9 (BioGRID) [PMID 26186194, 33961781]; MTMR2 (BioGRID) [PMID 28675297]; MYBBP1A (BioGRID) [PMID 33961781]; MYC (BIND/IntAct/BioGRID) [PMID 12808131, 21150319, 29467282, 35013218, 36424410]; MYCN (BioGRID) [PMID 35013218]; MYL12A (BioGRID) [PMID 22939629]; NAA40 (BioGRID) [PMID 33916271]; NAT10 (BioGRID) [PMID 33961781]; NCAPD3 (IntAct) [PMID 29028794]; NCAPH (BioGRID) [PMID 35271311]; NCBP1 (IntAct) [PMID 32960270]; NCBP2 (IntAct) [PMID 32960270]; NCK1 (IntAct) [PMID 17474147]; NCL (BioGRID) [PMID 27049334, 33961781]; NDN (BioGRID) [PMID 32529326]; NEDD1 (BioGRID) [PMID 23443559]; NEDD8 (IntAct) [PMID 18274552]; NEPRO (BioGRID) [PMID 26472760]; NF2 (BioGRID) [PMID 26549023]; NFKB2 (IntAct) [PMID 14743216]; NFX1 (BioGRID) [PMID 17267499]; NGDN (BioGRID) [PMID 33961781]; NIFK (BioGRID) [PMID 33961781].
RPL13 interacts with NIP7 (BioGRID) [PMID 33961781]; NKRF (BioGRID) [PMID 33961781]; NKTR (BioGRID) [PMID 33961781]; NLRP7 (BioGRID) [PMID 33838681]; NMNAT1 (BioGRID) [PMID 33961781]; NOA1 (BioGRID) [PMID 33961781]; NOC2L (BioGRID) [PMID 33961781]; NOC3L (BioGRID) [PMID 33961781]; NOL10 (BioGRID) [PMID 33961781]; NOL12 (BioGRID) [PMID 33961781]; NOL8 (BioGRID) [PMID 33961781]; NOM1 (IntAct/BioGRID) [PMID 21576267, 33961781]; NOP10 (BioGRID) [PMID 33961781]; NOP16 (BioGRID) [PMID 33961781]; NOP2 (BioGRID) [PMID 33961781]; NOP53 (BioGRID) [PMID 33961781]; NOP56 (BioGRID) [PMID 12777385, 33961781]; NPM1 (IntAct/BioGRID) [PMID 26496610, 35271311]; NPM3 (BioGRID) [PMID 33961781]; NR2C2 (BioGRID) [PMID 30463901]; NSA2 (BioGRID) [PMID 26186194, 26344197, 33961781]; NSD2 (BioGRID) [PMID 33961781]; NSUN4 (IntAct/BioGRID) [PMID 26186194, 28514442, 33961781]; NTRK1 (BioGRID) [PMID 25921289]; NUDCD2 (BioGRID) [PMID 32665550].
RPL13 interacts with NUFIP1 (IntAct/BioGRID) [PMID 28514442]; NUP42 (BioGRID) [PMID 33961781]; NXF1 (BioGRID) [PMID 22658674]; OASL (BioGRID) [PMID 33961781]; OBSL1 (BioGRID) [PMID 24711643]; ODF2 (IntAct) [PMID 35709258]; OGT (BioGRID) [PMID 32994395]; PA2G4 (IntAct) [PMID 33479117]; PABPC1 (BioGRID) [PMID 22939629, 26344197]; PAGE4 (BioGRID) [PMID 32698014]; PAK1IP1 (BioGRID) [PMID 33961781]; PAK4 (IntAct) [PMID 29100370]; PAN2 (BioGRID) [PMID 23398456]; PATZ1 (BioGRID) [PMID 33961781]; PCBP1 (BioGRID) [PMID 35102251]; PDCD11 (BioGRID) [PMID 33961781]; PDZD8 (BioGRID) [PMID 35271311]; PELP1 (BioGRID) [PMID 26186194, 33961781]; PHB1 (BioGRID) [PMID 27025967]; PHF6 (BioGRID) [PMID 33961781]; PIH1D1 (BioGRID) [PMID 28515276]; PIK3R1 (IntAct) [PMID 17474147]; PINK1 (BioGRID) [PMID 31300519]; PLCG1 (IntAct) [PMID 17474147]; PLEKHA4 (BioGRID) [PMID 31091453].
RPL13 interacts with POLR2C (BioGRID) [PMID 34079125]; POLRMT (BioGRID) [PMID 33961781]; POP1 (BioGRID) [PMID 33961781]; PPAN (BioGRID) [PMID 26186194, 33961781]; PPP1CA (IntAct/BioGRID) [PMID 27880917]; PPP1CC (IntAct/BioGRID) [PMID 27880917, 30344098]; PRC1 (BioGRID) [PMID 31586073]; PRDM10 (BioGRID) [PMID 33961781]; PRDM15 (BioGRID) [PMID 33961781]; PRKN (BioGRID) [PMID 24244333, 32929329, 35256949, 35509820]; PRKRA (BioGRID) [PMID 33961781]; PRMT1 (BioGRID) [PMID 34728620]; PRP4K (BioGRID) [PMID 33961781]; PRPF40A (BioGRID) [PMID 33961781]; PRPF8 (BioGRID) [PMID 28515276]; PRRC2B (BioGRID) [PMID 34133714]; PSPC1 (BioGRID) [PMID 35271311]; PTCD3 (BioGRID) [PMID 26186194, 33961781]; PTEN (BioGRID) [PMID 26561776]; PTPN6 (IntAct/BioGRID) [PMID 28675297, 31980649]; PUM3 (IntAct/BioGRID) [PMID 28514442, 33961781]; PURA (BioGRID) [PMID 33961781]; PURB (BioGRID) [PMID 33961781]; PXN (BIND) [PMID 15163412]; QARS1 (BioGRID) [PMID 22863883].
RPL13 interacts with RAB5A (IntAct/BioGRID) [PMID 31980649]; RACK1 (IntAct/BioGRID) [PMID 22939629, 25901680, 29143818, 35271311]; RAD21 (BioGRID) [PMID 22145905]; RAF1 (IntAct) [PMID 37045861]; RAI1 (IntAct/BioGRID) [PMID 30021884]; RANBP6 (IntAct/BioGRID) [PMID 26186194, 28514442, 33961781]; RANBP9 (BioGRID) [PMID 34383978]; RARA (BioGRID) [PMID 26496610, 35271311]; RB1CC1 (BioGRID) [PMID 34226595]; RBM19 (BioGRID) [PMID 33961781]; RBM28 (BioGRID) [PMID 33961781]; RBM34 (IntAct/BioGRID) [PMID 26186194, 28514442, 33961781]; RBM39 (BioGRID) [PMID 28302793, 33961781, 35271311]; RBM42 (BioGRID) [PMID 35271311]; RBM45 (IntAct/BioGRID) [PMID 26979993]; RBM8A (BioGRID) [PMID 35271311]; RBMX2 (BioGRID) [PMID 33961781]; RBX1 (BioGRID) [PMID 30349055]; RC3H1 (BioGRID) [PMID 26170170, 30209976]; RC3H2 (BioGRID) [PMID 30209976]; RCHY1 (BioGRID) [PMID 34091597]; RECQL4 (BioGRID) [PMID 29229926, 34921745]; RELA (IntAct/BioGRID) [PMID 21900206]; REST (BioGRID) [PMID 27976729]; REXO4 (BioGRID) [PMID 33961781].
RPL13 interacts with RFC1 (BioGRID) [PMID 33961781]; RICTOR (IntAct/BioGRID) [PMID 17461779]; RIN3 (IntAct/BioGRID) [PMID 32552912]; RIOK1 (BioGRID) [PMID 21081503]; RIOX1 (BioGRID) [PMID 33961781]; RIOX2 (BioGRID) [PMID 33961781]; RIPK4 (IntAct) [PMID 35914814]; RNF113A (BioGRID) [PMID 35819319]; RNF31 (BioGRID) [PMID 27545878]; RNF4 (BioGRID) [PMID 29180619]; RPF1 (BioGRID) [PMID 33961781]; RPF2 (BioGRID) [PMID 33961781]; RPL10 (IntAct/BioGRID) [PMID 26344197, 26496610, 33961781, 35271311]; RPL10A (IntAct/BioGRID) [PMID 22939629, 25901680, 26344197, 29143818, 33961781, 35831314]; RPL10L (IntAct) [PMID 25901680, 29143818, 33479117]; RPL11 (IntAct/BioGRID) [PMID 22939629, 25901680, 26344197, 29143818, 33479117, 33961781 and 2 more]; RPL12 (BioGRID) [PMID 22939629, 26344197, 33961781, 35831314]; RPL13A (IntAct/BioGRID) [PMID 25901680, 26344197, 29143818, 33479117, 33961781]; RPL14 (IntAct/BioGRID) [PMID 22939629, 25901680, 26344197, 29143818, 33479117, 33961781 and 1 more]; RPL15 (IntAct/BioGRID) [PMID 22863883, 22939629, 25901680, 26186194, 26344197, 29143818 and 2 more]; RPL17 (IntAct/BioGRID) [PMID 22939629, 25901680, 29143818, 33479117, 33961781, 35831314]; RPL18 (IntAct/BioGRID) [PMID 22863883, 22939629, 25901680, 26344197, 29143818, 33479117 and 1 more]; RPL18A (IntAct/BioGRID) [PMID 25901680, 26344197, 28514442, 29143818, 33479117, 33961781]; RPL19 (IntAct/BioGRID) [PMID 22863883, 22939629, 25901680, 26344197, 29143818, 33479117 and 2 more]; RPL21 (IntAct/BioGRID) [PMID 22863883, 22939629, 25901680, 26344197, 29143818, 33479117].
RPL13 interacts with RPL22 (IntAct/BioGRID) [PMID 22939629, 25901680, 26344197, 29143818, 33479117, 35271311 and 1 more]; RPL23 (IntAct/BioGRID) [PMID 22939629, 25901680, 26344197, 29143818, 35831314]; RPL23A (IntAct/BioGRID) [PMID 22863883, 22939629, 25901680, 26344197, 29143818, 33479117 and 2 more]; RPL24 (IntAct/BioGRID) [PMID 22863883, 22939629, 25901680, 26344197, 29143818, 33479117 and 1 more]; RPL26 (IntAct/BioGRID) [PMID 22863883, 25901680, 26344197, 29143818, 33479117, 33961781]; RPL26L1 (IntAct/BioGRID) [PMID 26186194, 26344197, 28514442, 33961781]; RPL27 (IntAct/BioGRID) [PMID 25901680, 26344197, 29143818, 33479117, 35831314]; RPL27A (IntAct/BioGRID) [PMID 22939629, 25901680, 26344197, 29143818, 33479117, 35271311]; RPL28 (IntAct/BioGRID) [PMID 25901680, 26344197, 29143818, 33479117]; RPL29 (IntAct/BioGRID) [PMID 25901680, 29143818, 33479117, 35831314]; RPL3 (IntAct/BioGRID) [PMID 25901680, 26344197, 29143818, 33479117, 33961781]; RPL30 (IntAct/BioGRID) [PMID 22939629, 25901680, 26344197, 28514442, 29143818, 33479117 and 2 more]; RPL31 (IntAct/BioGRID) [PMID 25901680, 26344197, 29143818, 33961781, 35831314]; RPL32 (IntAct/BioGRID) [PMID 25901680, 29143818, 33479117, 33961781]; RPL34 (IntAct/BioGRID) [PMID 25901680, 26344197, 29143818, 33479117]; RPL35 (IntAct/BioGRID) [PMID 25901680, 26344197, 29143818, 33479117, 33961781]; RPL35A (IntAct/BioGRID) [PMID 25901680, 26344197, 29143818, 33479117]; RPL36 (IntAct/BioGRID) [PMID 22863883, 22939629, 25901680, 26344197, 29143818, 33479117 and 1 more]; RPL36A (IntAct) [PMID 25901680, 29143818, 33479117]; RPL37 (IntAct/BioGRID) [PMID 25901680, 29143818, 33479117, 35831314]; RPL37A (IntAct/BioGRID) [PMID 22939629, 25901680, 26344197, 28514442, 29143818, 33479117 and 1 more]; RPL38 (IntAct/BioGRID) [PMID 25901680, 26344197, 29143818, 33479117, 35831314]; RPL39 (IntAct) [PMID 25901680, 29143818, 33479117]; RPL3L (BioGRID) [PMID 26344197]; RPL4 (IntAct/BioGRID) [PMID 22939629, 25901680, 26344197, 29143818, 33479117, 33961781 and 2 more].